GO term: adenosylhomocysteinase activity
Species: Danio rerio
Database: Gene Ontology annotations
Description: Catalysis of the reaction: S-adenosyl-L-homocysteine + H2O = adenosine + L-homocysteine.
Identifier: GO:0004013
Parent terms: is a hydrolase activity, acting on carbon-sulfur bonds
Aspect: molecular function
Evidence codes: IEA electronic annotation

Genes annotated directly (2):
- ahcyl2a (adenosylhomocysteinase like 2a): enables, IEA
- ahcyl1 (adenosylhomocysteinase like 1): enables, IEA
